Familial band heterotopia
Homo sapiens, Enrichr library Rare Diseases AutoRIF Gene Lists

Set type: genes associated with a disease
Resource: https://amp.pharm.mssm.edu/geneshot/

Genes (28):
PSD, TSC2, TUBA1A, EOMES, TSC1, DEPDC5, FLNA, ADAMTS4, RAPGEF6, EML1, MCC, CA2, DCX, MTOR, EMX2, TUBB1, SRPX2, RELN, RAPGEF2, YWHAE, COIL, VLDLR, PAFAH1B1, OCRL, FER,
ARX, COL18A1, PAX6
